Organism: Homo sapiens
Source: DISEASES (Jensen lab), knowledge channel; confidence from 1 to 5

Genes annotated directly: confidence 5, MedlinePlus (18):
YAP1, LHCGR, THADA, FSHR, RAB5B, AOPEP, KRR1, DENND1A, ERBB4, SUOX, AR, HMGA2, FTO, INSR, RAD50, TOX3, GATA4, FSHB

Term: ovarian dysfunction
An ovarian disease that is characterized by irregular or absent ovulation.
Identifier: DOID:1414
Parent terms: is a ovarian disease
Child terms with annotated genes: polycystic ovary syndrome (18)
